Compound: PF 573228
Species: Homo sapiens
Database: DSigDB
Evidence: Therapeutic Target Database

Inhibitor (5):
- CDK2 (cyclin dependent kinase 2)
- CDK1 (cyclin dependent kinase 1)
- GSK3B (glycogen synthase kinase 3 beta)
- IKBKB (inhibitor of nuclear factor kappa B kinase subunit beta)
- CDK7 (cyclin dependent kinase 7)
